Gene set: purine ribonucleoside triphosphate binding (GO:0035639)
Species: Caenorhabditis elegans
Database: WormEnrichr library GO Molecular Function 2018
Set type: genes annotated to a Gene Ontology molecular function

Genes (77):
- ced-10 (Ras-related protein ced-10)
- hsp-1 (Heat shock protein hsp-1)
- rab-11.1 (Ras-related protein rab-11.1)
- act-2 (Actin-2)
- tbb-1 (Tubulin beta chain)
- unc-132 (NadR/Ttd14 AAA domain-containing protein)
- hsp-3 (Heat shock 70 kDa protein C)
- F46F11.1 (Inositol hexakisphosphate and diphosphoinositol-pentakisphosphate kinase)
- spas-1 (Spastin homolog)
- rab-6.2 (Ras-related protein rab-6.2)
- zen-4 (Kinesin-like protein)
- tba-7 (Tubulin alpha chain)
- tba-8 (Tubulin alpha-8 chain)
- tba-2 (Tubulin alpha-2 chain)
- sax-1 (Serine/threonine-protein kinase sax-1)
- arl-5 (ADP-ribosylation factor-like protein 5)
- arf-6 (ADP-ribosylation factor 6)
- unc-108 (Ras-related protein Rab-2)
- cdc-42 (Cell division control protein 42 homolog)
- tba-9 (Tubulin alpha chain)
- hsp-70 (Heat shock protein 70)
- chw-1 (CHp/Wrch Rho-like protein homolog)
- arc-1 (E3 ubiquitin-protein ligase arc-1)
- Y52B11A.4 (GTP-binding protein GEM)
- mec-7 (Tubulin beta-1 chain)
- gpa-16 (Guanine nucleotide-binding protein alpha-16 subunit)
- ced-4 (Cell death protein 4)
- him-6 (RecQ-like DNA helicase blm-1)
- tbb-4 (Tubulin beta-4 chain)
- pgk-1 (putative phosphoglycerate kinase)
- abce-1 (ABC transporter, class E)
- F11F1.1 (DUF148 domain-containing protein;SXP/RAL-2 family protein Ani s 5-like cation-binding domain-containing protein)
- par-2 (RING-type domain-containing protein)
- rtel-1 (Regulator of telomere elongation helicase 1 homolog)
- tba-1 (Tubulin alpha chain)
- stc-1 (Heat shock 70 kDa protein 13)
- daf-2 (Insulin-like receptor subunit beta;Protein kinase domain-containing protein;receptor protein-tyrosine kinase)
- mbk-2 (Dual specificity tyrosine-phosphorylation-regulated kinase mbk-2)
- tba-6 (Tubulin alpha chain)
- let-60 (Ras protein let-60)
- mig-2 (Ras-related C3 botulinum toxin substrate 1;Signal recognition particle protein)
- Y61A9LA.10 (Bms1-type G domain-containing protein)
- eat-6 (Sodium/potassium-transporting ATPase subunit alpha)
- dyf-5 (Serine/threonine-protein kinase dyf-5)
- dapk-1 (Death-associated protein kinase dapk-1;non-specific serine/threonine protein kinase)
- ced-7 (ABC transporter ced-7;ABC transporter domain-containing protein)
- rac-2 (Ras-related protein rac-2)
- Y71H2AM.12 (Ras-related protein Rab-18)
- arf-1 (ADP-ribosylation factor 1-like 2)
- msh-2 (DNA mismatch repair proteins mutS family domain-containing protein)
- drp-1 (Dynamin-1-like protein drp-1)
- arf-5 (ADP-ribosylation factor)
- crp-1 (Cdc-42 Related Protein)
- pak-1 (Serine/threonine-protein kinase pak-1)
- arl-6 (ADP-ribosylation factor-like protein 6)
- tba-5 (Tubulin alpha chain)
- hsp-6 (Heat shock protein hsp-6)
- miro-1 (Mitochondrial Rho GTPase 1)
- cars-1 (Cysteine--tRNA ligase, cytoplasmic)
- D2030.2 (ATP-dependent Clp protease ATP-binding subunit clpX-like, mitochondrial)
- K07A3.3 (ATP-dependent Clp protease ATP-binding subunit clpX-like, mitochondrial)
- goa-1 (Guanine nucleotide-binding protein G(o) subunit alpha)
- msh-6 (DNA mismatch repair protein)
- rho-1 (Ras-like GTP-binding protein rhoA)
- hsp-4 (Endoplasmic reticulum chaperone BiP homolog;Heat shock 70 kDa protein D)
- ben-1 (Tubulin beta chain)
- tbg-1 (Tubulin gamma chain)
- tbb-6 (Tubulin beta chain)
- nst-1 (Guanine nucleotide-binding protein-like 3 homolog)
- tag-151 (Pre-rRNA-processing protein TSR1 homolog)
- arl-1 (ADP-ribosylation factor-like protein 1)
- warf-1 (ADP-ribosylation factor 1-like 1)
- cat-4 (GTP cyclohydrolase 1)
- Y19D2B.1 (Tubulin_C domain-containing protein)
- tbb-2 (Tubulin beta-2 chain)
- tba-4 (Tubulin alpha chain)
- mec-12 (Detyrosinated tubulin alpha-3 chain)
